GO term: hyaluronic acid binding
Species: Mus musculus
Database: Gene Ontology annotations
Description: Binding to hyaluronic acid, a polymer composed of repeating dimeric units of glucuronic acid and N-acetyl glucosamine.
Identifier: GO:0005540
Synonyms: hyaluronan binding
Parent terms: is a carboxylic acid binding
Aspect: molecular function
Evidence codes: IBA biological aspect of ancestor; IDA direct assay; IEA electronic annotation; IMP mutant phenotype; ISO sequence orthology; ISS sequence or structural similarity

Genes annotated directly (14):
- 2300002M23Rik (RIKEN cDNA 2300002M23 gene): enables, IDA PMID:18757743
- C1qbp (complement component 1, q subcomponent binding protein): enables, ISS; ISO
- Cd44 (CD44 antigen): enables, IMP PMID:10926769; IDA PMID:1469058; IEA; IBA; 1 more
- Cemip (cell migration inducing protein, hyaluronan binding): enables, IDA PMID:24251095; ISS; IEA; ISO
- Habp4 (hyaluronic acid binding protein 4): enables, ISO PMID:10887182
- Hyal2 (hyaluronoglucosaminidase 2): enables, ISS; IEA; ISO; ISS PMID:19443707
- Impg1 (interphotoreceptor matrix proteoglycan 1): enables, ISS
- Impg2 (interphotoreceptor matrix proteoglycan 2): enables, IDA PMID:15044457; IBA
- Itih1 (inter-alpha trypsin inhibitor, heavy chain 1): enables, IEA; ISO
- Itih2 (inter-alpha trypsin inhibitor, heavy chain 2): enables, IEA; ISO
- Layn (layilin): enables, ISS; IBA; IEA; ISO
- Lyve1 (lymphatic vessel endothelial hyaluronan receptor 1): enables, IDA PMID:11278811; IEA; IBA; ISO
- Stab2 (stabilin 2): enables, IEA; ISS; ISO
- Tnfaip6 (tumor necrosis factor alpha induced protein 6): enables, IEA; ISS; ISO

Genes annotated directly: enables, IEA (11):
Ncan, Hmmr, Hapln3, Bcan, Acan, Hapln4, Stab1, Vcan, Hapln2, Hapln1, Susd5

Genes annotated directly: enables, ISO (5):
Usp17la Usp17lb Usp17lc Usp17ld Usp17le

Shown not to apply (2):
- Chodl (chondrolectin): enables, ISS PMID:12079284
- Itih4 (inter alpha-trypsin inhibitor, heavy chain 4): enables, IDA PMID:11803570
